# Rothmund-Thomson syndrome

Organism: Xenopus laevis
Source: Alliance of Genome Resources disease annotations
Evidence codes: IEA electronic annotation

A skin disease characterized by poikiloderma, congenital bone defects, and an increased risk of osteosarcoma in childhood and skin cancer later in life that has material basis in homozygous or compound heterozygous mutation in the DNA helicase gene RECQL4 on chromosome 8q24.

Associated genes (3):
- cript.L (CXXC repeat containing interactor of PDZ3 domain L homeolog): implicated via orthology, IEA based on CRIPT (Hsa)
- cript.S (CXXC repeat containing interactor of PDZ3 domain S homeolog): implicated via orthology, IEA based on CRIPT (Hsa)
- anapc1.S (anaphase promoting complex subunit 1 S homeolog): implicated via orthology, IEA based on ANAPC1 (Hsa)

Identifier: DOID:2732
Synonyms: congenital poikiloderma; poikiloderma congenitale; poikiloderma congenitale of Rothmund-Thomson; poikiloderma congenitales; poikiloderma of Rothmund Thomson; Rothmund-Thomson poikiloderma
Parent terms: is a syndrome; is a Skin Abnormalities; is a Infant, Newborn, Diseases; is a Genetic Skin Diseases; is a DNA Repair-Deficiency Disorders
